Organism: Homo sapiens
Source: Enrichr library GeDiPNet 2023
Set type: genes associated with a disease
Resource: http://gedipnet.bicnirrh.res.in/

Genes (23):
BAZ1B, CLIP2, TAB2, GTF2I, RPS6KA3, NAA10, GTF2IRD1, RFC2, LIG4, TBL2, NSUN2, MLXIPL, FCGR2A, LIMK1, LTBP4, TGFB1, ELN, STK11, PTEN, BCOR, CCBE1, BMPR1A, CFTR

Gene list: Rectal Prolapse
